Organism: Homo sapiens
Source: Enrichr library Rummagene transcription factors
Set type: gene sets mined from supplementary tables of open-access papers
Resource: https://rummagene.com/

Genes (1043):
A4GALT, ABCA6, ABCC1, ABI1, ABL2, ABTB2, ACHE, ACOD1, ACSL1, ACSL4, ACSL5, ACTR3, ACVR2A, ADA, ADAM11, ADAM17, ADAMTS14, ADAMTS9, ADAP1, ADAR, ADGRB1, ADGRE2, ADGRE5, ADM, ADORA2A,
ADPRH, ADPRS, AFAP1L2, AFDN, AHR, AICDA, AIFM2, AK4, AK4P3, AKIRIN2, ALAS1, ALCAM, ALPK2, AMER2, AMIGO2, AMPD3, ANGPTL4, ANGPTL7, ANKRD22, ANKRD33B, ANO9, ANPEP, ANXA5, AP5B1, APOL1,
APOL2, APOL3, APOL4, APOL6, AQP9, ARAP2, ARFGAP3, ARG2, ARHGAP20, ARHGAP31, ARL5B, ARL8B, ARRDC3, ASTL, ATF3, ATF5, ATP13A3, ATP2B1, ATP2C1, AZIN1, B3GALT2, B4GALT1, B4GALT5, BACH1, BATF2,
BAZ1A, BCL2, BCL2A1, BCL2L14, BCL3, BCL6, BDKRB1, BHLHE40, BHLHE41, BID, BIRC2, BIRC3, BIRC8, BLZF1, BMAL2, BMP2, BMP6, BNIP3, BPGM, BSPRY, BTG1, BTG2, BTG3, BTN2A1, BTN2A2,
BTN2A3P, C1QTNF1, C2CD4D, CA2, CALM1, CAMK2A, CARMIL3, CASP1, CASP4, CASP5, CASP7, CASZ1, CCDC85A, CCL1, CCL15, CCL18, CCL19, CCL2, CCL20, CCL23, CCL24, CCL3, CCL3L1, CCL3L3, CCL4,
CCL4L1, CCL4L2, CCL5, CCL7, CCL8, CCM2L, CCNA1, CCNJ, CCNL1, CCR5, CCR7, CCRL2, CD274, CD34, CD38, CD40, CD44, CD48, CD55, CD69, CD70, CD80, CD82, CD83, CDC42EP2,
CDC42SE1, CDC42SE2, CDCA4, CEBPB, CEP135, CFAP161, CFAP46, CFAP91, CFLAR, CFP, CFTR, CGAS, CH25H, CHMP4B, CHMP4BP1, CHST15, CHST2, CHST7, CISH, CITED4, CKB, CLDN1, CLDN16, CLEC2D, CLEC4D,
CLEC4E, CLEC5A, CLEC6A, CMPK2, CMTM6, COL2A1, COX17, CPEB2, CPEB4, CPM, CRACD, CRIM1, CRLF2, CRTC2, CSF1, CSF2RA, CSRNP1, CSTB, CX3CL1, CXCL1, CXCL10, CXCL11, CXCL16, CXCL2, CXCL3,
CXCL5, CXCL6, CXCL9, CXCR5, CYB5R2, CYLD, CYP19A1, CYP27A1, CYP27B1, CYP3A43, CYP3A5, DAPP1, DAZ1, DAZ2, DAZ3, DAZ4, DAZL, DCLK3, DCP1A, DCUN1D3, DDIT4, DDX21, DDX3Y, DDX59, DDX60,
DEFB4A, DEFB4B, DENND5A, DESI1, DGAT2, DGKH, DHX58, DLD, DNAAF1, DNAJA1, DNAJA4, DNAJB5, DNAJB6, DNAJB9, DNER, DOCK4, DOT1L, DRAM1, DRD4, DSE, DTX2, DTX3L, DTX4, DUSP1, DUSP2,
DUSP5, DUSP6, DUSP8, EAF1, EBI3, EDEM1, EDN1, EFNA1, EGLN3, EHD1, EIF1B, EIF2AK2, EIF5, ELK1, ELOA, ELOVL7, EMP3, EPB41L3, EPOP, EPSTI1, ERC2, EREG, ERN1, ESM1, ETS1,
ETS2, ETV3, ETV3L, EXOC3L1, EXOC3L4, EYA3, EZH2, FABP5, FABP5P3, FAM186B, FAM241A, FBRS, FBXO6, FDX1, FERMT3, FEZ1, FFAR2, FFAR3, FGF2, FGR, FICD, FJX1, FLT1, FMNL3, FNDC3B,
FOSL2, FOXF1, FOXN2, FPR1, FRMD7, FSD1L, FTH1, FUT4, G0S2, GADD45G, GALNT4, GBE1, GBP1, GBP2, GBP3, GCH1, GCKR, GFPT2, GJB2, GJB3, GMPR, GNA12, GNG2, GP1BA, GPAT3,
GPD2, GPR132, GPR137B, GPR141, GPR157, GPR158, GPR18, GPR31, GPR37L1, GPR42, GPR68, GPR84, GRAMD1A, GRAMD2B, GRB14, GRINA, GSAP, GSDME, GTF2B, GTPBP2, GUCY1A2, HAS1, HAS3, HBEGF, HCAR2,
HCAR3, HCK, HDAC9, HDGF, HDX, HELZ2, HERC6, HESX1, HEY1, HGD, HIC1, HIPK2, HIVEP1, HIVEP2, HIVEP3, HK2, HLA-DQA1, HLA-DQA2, HLA-DRA, HLX, HPN, HS3ST3B1, HSD11B1, HSH2D, HUNK,
ICAM1, ICAM4, IDO1, IDO2, IER3, IER5, IFI27, IFI27L1, IFI27L2, IFI35, IFI44, IFI44L, IFIH1, IFIT1, IFIT1B, IFIT2, IFIT3, IFNAR2, IFNB1, IFNGR2, IFNLR1, IGSF6, IGSF8, IKBKE, IKZF1,
IL10, IL10RA, IL12B, IL12RB2, IL15, IL15RA, IL17C, IL18R1, IL19, IL1A, IL1B, IL1R2, IL1RAP, IL1RN, IL24, IL27, IL2RA, IL2RG, IL33, IL34, IL36G, IL36RN, IL3RA, IL4I1, IL6,
IL7, IL7R, INAVA, INSIG1, INSIG2, IRAK2, IRAK3, IRF1, IRF6, IRF7, IRF9, IRGQ, ISG15, ISG20, ITGA1, ITGA2, ITGB3, ITGB8, IVNS1ABP, JAG1, JAKMIP2, JUNB, KANK1, KBTBD8, KCNA3,
KCNE5, KCNJ10, KCNJ15, KCNJ2, KCNN3, KCNQ3, KCNQ4, KCNRG, KDM6B, KDM7A, KIAA0040, KLF6, KLF9, KLHL5, KMO, KREMEN2, KYNU, L3MBTL4, LACC1, LAD1, LAMB3, LAMC2, LAMP3, LAP3, LCP1,
LDLRAD3, LFNG, LGALS3, LIF, LIG4, LILRA1, LILRA2, LILRA3, LILRA4, LILRA5, LILRA6, LILRB1, LILRB2, LILRB5, LIPG, LITAF, LONRF1, LPAR1, LPL, LPXN, LRFN5, LRIG1, LRP12, LSMEM1, LSS,
LTA, LTB, LYN, LYRM4, MACC1, MAFB, MAFF, MAFG, MAFK, MAML2, MAMLD1, MANEAL, MAOA, MAP1LC3A, MAP2K1, MAP2K3, MAP3K5, MAP3K8, MAP7, MAPK10, MARCKS, MAS1, MATK, MB21D2, MCL1,
MCOLN2, MCOLN3, MCTP1, MED13, MEFV, MEGF9, MEI1, METRNL, METTL1, MFSD2A, MGAM, MGAM2, MGLL, MLLT6, MMP1, MMP10, MMP12, MMP13, MMP14, MMP19, MMP7, MMP8, MPHOSPH6, MREG, MRGPRX2,
MRGPRX3, MRPS24, MSANTD3, MSC, MT1X, MT2A, MTF1, MTHFD2L, MTRR, MX1, MX2, MXD1, MYBPC3, MYBPH, MYD88, MYO10, MYO1B, MYO1E, MYO1G, N4BP1, N4BP3, NAB1, NABP1, NAMPT, NAV3,
NBEAL2, NBN, NCCRP1, NCF1, NCF1B, NCF1C, NCF2, NCOA7, NDP, NDUFV2, NEDD4L, NEDD9, NEU4, NEURL3, NFAT5, NFE2L2, NFE2L3, NFKB1, NFKB2, NFKBIA, NFKBIB, NFKBID, NFKBIE, NFKBIZ, NIBAN1,
NIM1K, NIPAL4, NKX3-1, NLRP3, NMI, NMNAT3, NOCT, NPAS2, NR1H3, NR3C1, NR4A3, NRCAM, NRIP3, NSMAF, NTN1, NUAK2, NUMB, NUP58, NWD2, NXF1, OAS1, OAS2, OAS3, OASL, OCSTAMP,
OGFR, OGFRL1, OLIG1, OLIG2, OLR1, OPN3, OPTN, ORMDL2, OSBPL8, OSGIN1, OSGIN2, OTUD1, OTUD4, P2RX4, P2RX7, P3H2, PAG1, PANX1, PARP10, PARP12, PARP14, PARP9, PARVB, PAX5, PBX4,
PCGF5, PCSK6, PDE10A, PDE4B, PDE4DIP, PDGFA, PDGFB, PDGFRL, PDSS1, PEA15, PELI1, PENK, PF4, PF4V1, PFKFB3, PGLYRP2, PHACTR2, PHF11, PHLDA1, PI4K2B, PID1, PIGR, PIK3AP1, PIK3R5, PIM1,
PIM2, PIM3, PIR, PKD1L1, PLA1A, PLA2G4A, PLA2G4E, PLA2G7, PLAGL2, PLAUR, PLCL1, PLEK, PLEKHM3, PLK3, PLLP, PLSCR1, PMAIP1, PML, PNP, PNPLA1, PNPT1, PNRC1, POC1B-GALNT4, POPDC2, POU2F2,
PPARD, PPBP, PPIF, PPP1R15A, PPP3CC, PPP4R2, PPP4R4, PRDM1, PRDM8, PRELID3B, PRKCH, PRLR, PSEN1, PSMA3, PSMA6, PSME2, PSTPIP2, PTAFR, PTGER2, PTGER4, PTGES, PTGIR, PTGS2, PTPN1, PTPN12,
PTPN7, PTPRC, PTPRE, PTPRJ, PTPRK, PTX3, QPCT, QTMAN, RAB33A, RAB39A, RAB5A, RAB8B, RAC2, RALGAPA2, RAP1B, RAP1BL, RAP2C, RAPGEF2, RARRES1, RASGEF1B, RASGRP1, RASL11A, RASSF5, RBM47, RDX,
REL, RELA, RELB, RETREG1, RFFL, RFTN1, RGL1, RGS16, RHBDF2, RHCG, RHOF, RHOQ, RIGI, RILPL2, RIPK2, RIT1, RND1, RND3, RNF144B, RNF145, RNF19B, RNF207, RNF24, RORA, ROS1,
RP2, RPGR, RRAD, RSAD2, RSPO3, RTN4RL2, RTP4, RUMY1, RUMY2, RUMY3, RUMY4, RUNX1, RXFP1, S100A3, S100A9, S1PR3, SAMD14, SAMD8, SAMD9L, SAMSN1, SAMTOR, SASH1, SAV1, SCARF1, SCN1B,
SDC4, SDCBP, SEC22B, SELE, SELENOK, SELENOS, SERPINA1, SERPINA9, SERPINB2, SERPINB8, SERPINB9, SERPIND1, SGPP2, SGSM1, SGTB, SH3BP5, SHFL, SHISAL1, SIK3, SINHCAF, SKIL, SLAMF1, SLAMF7, SLC11A2, SLC16A3,
SLC16A6, SLC18A2, SLC19A2, SLC1A2, SLC1A3, SLC22A1, SLC22A2, SLC25A13, SLC25A28, SLC25A33, SLC25A37, SLC28A3, SLC2A6, SLC35F5, SLC35G1, SLC39A14, SLC39A8, SLC41A2, SLC43A2, SLC43A3, SLC7A11, SLC7A2, SLC7A7, SLC8A3, SLC9A8,
SLCO3A1, SLCO4A1, SLCO5A1, SLFN5, SNX10, SNX9, SOCS1, SOCS3, SOX17, SOX2, SOX7, SP100, SPAG1, SPAG9, SPATC1, SPI1, SPRED2, SPSB1, SQOR, SRC, SRGN, SRXN1, SSTR2, ST3GAL2, STAP2,
STARD4, STAT1, STAT2, STAT4, STAT5A, STC1, STEAP1, STEAP1B, STEAP4, STK26, STK40, STX11, SUSD6, SYN1, SYNGR3, TAF13, TAF4B, TAGAP, TALDO1, TANK, TAOK3, TAP1, TAP2, TAPBP, TBC1D30,
TBC1D8, TBC1D9, TBK1, TBX20, TBX3, TCAF2, TCAF2C, TCF4, TCIM, TDRD7, TET2, TFEC, TFPI2, TGFA, TGM1, THBS1, TICAM1, TIFA, TIFAB, TIMM23, TIMM23B, TLE1, TLNRD1, TLR2, TM4SF1,
TMED7, TMED7-TICAM2, TMEM106A, TMEM138, TMEM171, TMEM217, TMEM217B, TMEM52B, TMOD1, TNF, TNFAIP2, TNFAIP3, TNFAIP6, TNFAIP8, TNFRSF10A, TNFRSF10B, TNFRSF10C, TNFRSF10D, TNFRSF18, TNFRSF4, TNFRSF9, TNFSF10, TNFSF13B, TNFSF15, TNFSF18,
TNFSF9, TNIK, TNIP1, TNIP2, TNIP3, TNS4, TOR1B, TP53BP2, TP53INP2, TPD52, TRAF1, TRAF3, TRAF3IP2, TREM1, TREML2, TREML4, TRIB1, TRIM14, TRIM21, TRIM25, TRIM31, TRIM36, TRIM47, TRIM56, TRIM69,
TRIML2, TRIP10, TSLP, TSPAN7, TTC7B, TTLL4, TXN, TXNRD1, TYMP, UBD, UBE2D1, UBE2E1, UBE2E2, UBE2L6, UBE2Z, UGCG, UGP2, UNC13A, UPB1, UPP1, USP12, USP15, USP18, USP41P, USP43,
UST, UXS1, VASP, VCAM1, VDR, VEGFC, VNN1, VPS37C, VRK2, VXN, WARS1, WNT5A, WT1, WTAP, WWC1, XAF1, XIAP, XIRP1, YRDC, ZBTB10, ZBTB17, ZBTB43, ZC3H12A, ZC3H12C, ZC3HAV1,
ZCCHC2, ZFHX2, ZHX2, ZMIZ2, ZNF267, ZNF469, ZNF697, ZNF804A, ZNFX1, ZNG1A, ZNG1B, ZNG1C, ZNG1E, ZNG1F, ZNRF2, ZP3, ZSWIM4, ZUP1

Gene set: PMC7041704-JEM 20180649 TableS1.xlsx-shared LPS Induced genes-Unnamed 6 IRF6
Study: PMC7041704
